RSBN1L (Homo sapiens): relations recorded in curated interaction databases

RSBN1L interacts with ABT1 (BioGRID) [PMID 33961781]; ADARB1 (BioGRID) [PMID 33961781]; AKAP5 (IntAct/BioGRID) [PMID 26496610]; ANOS1 (BioGRID) [PMID 33961781]; APEX1 (BioGRID) [PMID 34079125]; APOBEC3C (BioGRID) [PMID 33961781]; BRD2 (BioGRID) [PMID 31753913]; BRD3 (BioGRID) [PMID 31753913]; CBX3 (BioGRID) [PMID 34079125]; CCDC137 (BioGRID) [PMID 33961781]; CDX1 (IntAct/BioGRID) [PMID 28514442]; CIT (BioGRID) [PMID 31586073]; CLK2 (IntAct/BioGRID) [PMID 28514442, 33961781]; COIL (BioGRID) [PMID 34079125]; DDRGK1 (BioGRID) [PMID 32807901]; DDX23 (BioGRID) [PMID 34079125]; DHX8 (BioGRID) [PMID 34079125]; DRG2 (BioGRID) [PMID 22939629]; DSCR9 (IntAct) [PMID 35914814]; DYNLL1 (BioGRID) [PMID 33961781, 35271311]; DYNLL2 (BioGRID) [PMID 33961781, 35271311]; DYRK1A (IntAct) [PMID 35914814]; EAF1 (IntAct/BioGRID) [PMID 26186194, 28514442, 33961781]; ESR1 (IntAct/BioGRID) [PMID 31527615]; ESR2 (BioGRID) [PMID 29509190].
RSBN1L interacts with FGFBP1 (BioGRID) [PMID 33961781]; GNL2 (BioGRID) [PMID 33961781]; GRHL1 (IntAct) [PMID 35013237]; H1-1 (BioGRID) [PMID 33961781]; H1-4 (BioGRID) [PMID 33961781]; H2AB2 (BioGRID) [PMID 33961781]; H2AB3 (BioGRID) [PMID 33961781]; H3C1 (IntAct/BioGRID) [PMID 29568061]; H3C10 (IntAct/BioGRID) [PMID 29568061]; H3C11 (IntAct/BioGRID) [PMID 29568061]; H3C12 (IntAct/BioGRID) [PMID 29568061]; H3C2 (IntAct/BioGRID) [PMID 29568061]; H3C3 (IntAct/BioGRID) [PMID 29568061]; H3C4 (IntAct/BioGRID) [PMID 29568061]; H3C6 (IntAct/BioGRID) [PMID 29568061]; H3C7 (IntAct/BioGRID) [PMID 29568061]; H3C8 (IntAct/BioGRID) [PMID 29568061]; HDLBP (BioGRID) [PMID 36244648]; HMGN5 (BioGRID) [PMID 35271311]; IFI16 (BioGRID) [PMID 31665637]; LIN28A (BioGRID) [PMID 33961781]; LYAR (BioGRID) [PMID 33961781]; MAGEB2 (BioGRID) [PMID 33961781]; MAP4K4 (BioGRID) [PMID 35271311]; MYC (BioGRID) [PMID 36424410].
RSBN1L interacts with NAA40 (BioGRID) [PMID 33916271]; NEIL3 (IntAct/BioGRID) [PMID 26496610]; NKAP (IntAct/BioGRID) [PMID 28514442]; NPM1 (BioGRID) [PMID 35271311]; NR2C2 (BioGRID) [PMID 30463901]; NTRK1 (BioGRID) [PMID 25921289]; OBSL1 (BioGRID) [PMID 31343991]; PARP1 (BioGRID) [PMID 34079125]; PNN (IntAct/BioGRID) [PMID 28514442, 33961781]; POLR1G (BioGRID) [PMID 34079125]; PPM1G (BioGRID) [PMID 35271311]; PRKRA (BioGRID) [PMID 33961781]; PSMD14 (BioGRID) [PMID 30745168]; PSPC1 (BioGRID) [PMID 35271311]; PURG (BioGRID) [PMID 33961781]; RACK1 (BioGRID) [PMID 35271311]; RAF1 (BioGRID) [PMID 36244648]; RARA (BioGRID) [PMID 35271311]; RBM19 (BioGRID) [PMID 33961781]; RBM34 (IntAct/BioGRID) [PMID 28514442, 33961781]; RNF151 (BioGRID) [PMID 33961781]; RNPS1 (IntAct/BioGRID) [PMID 28514442, 33961781]; RPL11 (BioGRID) [PMID 35271311]; RPL13 (BioGRID) [PMID 33961781]; RPL13A (BioGRID) [PMID 33961781].
RSBN1L interacts with RPL14 (IntAct/BioGRID) [PMID 26186194, 28514442, 33961781]; RPL17 (BioGRID) [PMID 33961781]; RPL19 (BioGRID) [PMID 33961781]; RPL22 (BioGRID) [PMID 33961781]; RPL23A (BioGRID) [PMID 33961781]; RPL26L1 (BioGRID) [PMID 33961781]; RPL31 (BioGRID) [PMID 34079125]; RPL5 (BioGRID) [PMID 35271311]; RPL7A (BioGRID) [PMID 33961781]; RPL8 (BioGRID) [PMID 26186194]; RPLP0 (BioGRID) [PMID 33961781]; RPS10 (BioGRID) [PMID 33961781]; RPS16 (BioGRID) [PMID 33961781, 35271311]; RPS2 (BioGRID) [PMID 33961781]; RPS3 (BioGRID) [PMID 33961781]; RPS6 (BioGRID) [PMID 33961781]; RSBN1 (IntAct/BioGRID) [PMID 28514442, 33961781]; SAMHD1 (IntAct/BioGRID) [PMID 26496610]; SNRNP40 (BioGRID) [PMID 37689310]; SNRNP70 (BioGRID) [PMID 29802200]; SRP9 (BioGRID) [PMID 35271311]; SRRM2 (IntAct/BioGRID) [PMID 28514442, 33961781]; SRSF4 (BioGRID) [PMID 33961781]; SRSF5 (BioGRID) [PMID 33961781]; SRSF6 (BioGRID) [PMID 33961781].
RSBN1L interacts with TENT4B (BioGRID) [PMID 26496610]; TERF1 (BioGRID) [PMID 20811636]; TERF2 (BioGRID) [PMID 20811636]; TLK2 (IntAct) [PMID 33323470]; TRIM25 (BioGRID) [PMID 29117863]; TRIM67 (BioGRID) [PMID 36215168]; VIRMA (BioGRID) [PMID 29507755]; XRCC6 (BioGRID) [PMID 30585729]; YBX2 (BioGRID) [PMID 33961781]; ZBTB38 (BioGRID) [PMID 26186194]; ZCCHC10 (BioGRID) [PMID 33961781]; ZDHHC17 (IntAct/BioGRID) [PMID 24705354]; ZNF330 (BioGRID) [PMID 34079125]; ZNF467 (BioGRID) [PMID 33961781]; ZNF668 (BioGRID) [PMID 33961781]; ZRANB1 (BioGRID) [PMID 35944360]; ZRANB2 (IntAct/BioGRID) [PMID 26186194, 28514442, 33961781].